Organism: Homo sapiens
Source: Harmonizome dataset ChEA Transcription Factor Targets (part 2 of 2)
Set type: transcription factor
Association: target gene-transcription factor associations from low-throughput or high-throughput transcription factor functional studies
Measurement: association by data aggregation

Genes, continued:
MTHFR, MTHFSD, MTMR4, MTR, MTREX, MTRFR, MTSS1, MTTP, MUC19, MUC5B, MUC6, MUL1, MUS81, MUTYH, MVD, MXD1, MXD4, MXI1, MYADM, MYBL1, MYC, MYD88, MYDGF, MYH1, MYH10,
MYH14, MYH7B, MYH9, MYL6, MYNN, MYO10, MYO15A, MYO16, MYO18A, MYO18B, MYO19, MYO1B, MYO1C, MYO3B, MYOD1, MYOF, MYOZ1, MYPN, MYPOP, MZF1, MZT2B, N4BP1, N4BP2L2, NAA20, NAA25,
NAA38, NAA40, NAB2, NABP1, NABP2, NACAD, NAGA, NAGK, NALF1, NANOS1, NANOS3, NANS, NAP1L2, NAP1L4, NAPA, NARF, NARS1, NARS2, NASP, NAT10, NAT14, NAV1, NAV2, NBEAL1, NBR1,
NBR2, NCAPD3, NCAPG2, NCAPH, NCAPH2, NCBP1, NCBP2, NCBP3, NCDN, NCF4, NCK1, NCK2, NCKAP5L, NCLN, NCOA2, NCOR2, NDC1, NDC80, NDEL1, NDRG1, NDRG4, NDUFA10, NDUFA6, NDUFA7, NDUFAF3,
NDUFAF8, NDUFB2, NDUFB3, NDUFB6, NDUFS3, NDUFS6, NDUFS7, NDUFS8, NDUFV1, NDUFV3, NEAT1, NECAP1, NECTIN1, NECTIN2, NECTIN4, NEDD1, NEFH, NEFM, NEK1, NEK11, NEK7, NELFA, NELFE, NELL2, NEMF,
NEMP1, NEU1, NEURL1, NEURL1B, NEURL4, NEUROD4, NF1, NF2, NFASC, NFATC2IP, NFE2L1, NFIL3, NFKB2, NFKBIB, NFKBID, NFKBIE, NFKBIL1, NFKBIZ, NFS1, NFX1, NFXL1, NFYA, NFYB, NFYC, NGDN,
NICN1, NIFK, NIPA2, NIPAL1, NIPAL2, NIPAL3, NIPBL, NIPSNAP3A, NIT1, NKIRAS1, NKTR, NLE1, NLK, NME1, NME3, NMT1, NOAZFP, NOC4L, NOL10, NOL4, NOL6, NOL9, NOLC1, NOM1, NONO,
NOP14, NOP53, NOP58, NOP9, NOS1, NOS2, NOTCH2, NOVA1, NPAS4, NPAT, NPDC1, NPHP1, NPM1, NPPB, NPRL2, NPTN, NR1D1, NR1D2, NR1H2, NR2C1, NR2C2, NR2E1, NR4A1, NR4A2, NR4A3,
NR6A1, NRAP, NRAS, NRBP1, NRDC, NRF1, NRIP1, NRN1, NRXN2, NSD2, NSD3, NSDHL, NSF, NSMCE2, NSMCE3, NSRP1, NSUN6, NT5C2, NT5DC3, NTAQ1, NTHL1, NTM, NTMT1, NUAK2, NUB1,
NUBP2, NUBPL, NUCB2, NUCKS1, NUDC, NUDCD2, NUDCD3, NUDT14, NUDT15, NUDT18, NUDT19, NUDT2, NUDT21, NUF2, NUFIP1, NUFIP2, NUMA1, NUP133, NUP153, NUP155, NUP160, NUP214, NUP42, NUP50, NUP54,
NUP98, NUS1, NUTF2, NXF1, NXN, NXT1, OAT, OAZ1, OBSL1, OCEL1, OCIAD1, ODF2, ODF2L, OGA, OGDH, OGFOD2, OGFR, OLFM2, OMG, ONECUT3, OPA1, OPA3, OR10AD1, OR13A1, OR2B11,
OR2T4, ORAI1, ORAI3, ORC5, ORC6, ORMDL3, OS9, OSBP, OSBP2, OSBPL11, OSBPL2, OSBPL3, OSBPL8, OSBPL9, OSER1, OSGEP, OSGEPL1, OSGIN2, OSTM1, OTC, OTOF, OTOP2, OTUB1, OTUB2, OTUD4,
OTUD5, OTUD6B, OTULIN, OVCA2, OXCT1, OXR1, OXT, P3H4, P4HA2, P4HB, PA2G4, PABIR1, PABPC1, PABPN1, PACRG, PACRGL, PACSIN2, PAF1, PAFAH1B1, PAFAH2, PAIP2, PAIP2B, PAK1IP1, PAMR1, PAN2,
PANK1, PANK3, PANK4, PAPOLA, PAPSS1, PAPSS2, PAQR4, PARD3B, PARD6A, PARD6B, PARN, PARVA, PARVB, PASK, PAWR, PAXBP1, PAXIP1, PAXX, PC, PCBP1, PCBP2, PCDH10, PCDHB1, PCDHGC3, PCDHGC4,
PCED1A, PCED1B, PCF11, PCID2, PCIF1, PCLO, PCMTD1, PCNA, PCNP, PCNT, PCYOX1L, PCYT1A, PCYT2, PDAP1, PDCD11, PDCD7, PDCL3, PDE10A, PDE1B, PDE4A, PDE4B, PDE4DIP, PDE6D, PDE8A, PDHA1,
PDHB, PDK2, PDLIM4, PDP1, PDP2, PDPR, PDXK, PDZD8, PDZRN3, PECR, PEF1, PEG3, PELI1, PELP1, PEMT, PER1, PER2, PEX1, PEX10, PEX12, PEX13, PEX3, PEX5, PFAS, PFKFB2,
PFN3, PGA5, PGAM1, PGAP3, PGD, PGK1, PGK2, PGP, PGRMC2, PHACTR1, PHAX, PHB1, PHB2, PHF10, PHF12, PHF20, PHF20L1, PHF21B, PHF23, PHIP, PHLDA3, PHLPP1, PHOSPHO1, PHTF2, PHYKPL,
PI4K2A, PIAS4, PICK1, PIGF, PIGG, PIGM, PIGO, PIGP, PIGQ, PIK3AP1, PIK3C2A, PIK3C3, PIK3IP1, PIK3R1, PIK3R3, PIK3R4, PIM1, PIM3, PIMREG, PIN1, PINX1, PIP4K2B, PIP4P1, PISD, PITPNA,
PITPNB, PITPNM3, PJA1, PJA2, PKD1L2, PKM, PKN2, PKN3, PKNOX1, PKP1, PLA2G4E, PLA2G6, PLAA, PLB1, PLCXD1, PLD3, PLEC, PLEKHA1, PLEKHA4, PLEKHA6, PLEKHF2, PLEKHG5, PLEKHH3, PLEKHJ1, PLEKHM1,
PLEKHM3, PLK1, PLK2, PLK3, PLK4, PLOD3, PLPBP, PLRG1, PLXDC1, PLXNA4, PLXNB1, PLXNB2, PMAIP1, PMEPA1, PMS1, PMS2, PMS2P1, PMVK, PNKD, PNKP, PNLIP, PNN, PNPLA1, PNPLA3, PNPLA8,
PNPO, PNRC1, POC1A, POFUT2, POFUT4, POGLUT2, POGZ, POLA1, POLA2, POLB, POLD2, POLD4, POLE3, POLG, POLG2, POLL, POLN, POLR1B, POLR1F, POLR1H, POLR2A, POLR2K, POLR3D, POLR3E, POM121,
POMC, PON3, POP4, POT1, PPAN, PPARA, PPARD, PPFIA3, PPHLN1, PPIA, PPIB, PPIG, PPIL4, PPM1A, PPM1B, PPM1D, PPM1E, PPM1G, PPM1N, PPME1, PPOX, PPP1CB, PPP1R10, PPP1R11, PPP1R12B,
PPP1R12C, PPP1R15A, PPP1R15B, PPP1R16A, PPP1R16B, PPP1R1A, PPP1R27, PPP1R3C, PPP1R3F, PPP1R7, PPP1R9B, PPP2CA, PPP2R1A, PPP2R2A, PPP2R2D, PPP2R5A, PPP2R5B, PPP2R5C, PPP2R5D, PPP2R5E, PPP3R1, PPP4C, PPP4R2, PPP4R3A, PPP4R3B,
PPP6C, PPP6R1, PPP6R3, PPRC1, PPT2, PPWD1, PQBP1, PRAMEF8, PRC1, PRCC, PRCP, PRDM11, PRDM4, PRDM9, PRDX5, PREB, PREPL, PREX1, PRIM1, PRKAB1, PRKAB2, PRKACA, PRKACB, PRKAG1, PRKAG2,
PRKCB, PRKCSH, PRKD2, PRKN, PRKRIP1, PRLR, PRMT1, PRMT2IP, PRMT5, PRNP, PROC, PROM1, PRORP, PROSER1, PRPF19, PRPF31, PRPF38A, PRPF38B, PRPF4, PRPF40A, PRPF6, PRPF8, PRPH, PRPS1, PRPSAP1,
PRR11, PRR13, PRR14L, PRR15L, PRR16, PRR3, PRR7, PRRC2A, PRRC2C, PRUNE2, PSAT1, PSD, PSD2, PSD4, PSEN1, PSKH1, PSMA1, PSMA5, PSMB1, PSMB10, PSMB2, PSMB5, PSMB6, PSMB8, PSMC3,
PSMC4, PSMD10, PSMD11, PSMD14, PSMD3, PSMD4, PSMD7, PSMD8, PSME3, PSME3IP1, PSME4, PSPH, PSTPIP2, PTBP1, PTEN, PTF1A, PTGES3, PTMA, PTMS, PTOV1, PTP4A1, PTP4A3, PTPDC1, PTPMT1, PTPN1,
PTPN11, PTPN2, PTPN23, PTPN3, PTPN4, PTPN5, PTPRA, PTPRJ, PTPRK, PTPRN, PTPRS, PTPRT, PTRH1, PUF60, PUM3, PURA, PURB, PUS10, PVT1, PWP1, PWWP2A, PXMP4, QARS, QDPR, QTGAL,
QTRT2, R3HCC1L, R3HDM1, RAB10, RAB11A, RAB11B, RAB11FIP3, RAB11FIP4, RAB11FIP5, RAB14, RAB18, RAB1A, RAB21, RAB2B, RAB30, RAB33B, RAB35, RAB3A, RAB3C, RAB3GAP1, RAB40B, RAB40C, RAB4A, RAB4B, RAB5A,
RAB5B, RAB5C, RAB5IF, RAB6A, RAB7A, RAB8A, RAB8B, RABAC1, RABEPK, RABGAP1, RABGEF1, RABL3, RABL6, RACGAP1, RACK1, RAD17, RAD18, RAD21, RAD23A, RAD51, RAD51C, RAD54B, RAE1, RAI1, RAI14,
RALBP1, RALGAPA1, RALGAPB, RALGPS1, RALY, RANBP10, RANBP2, RANBP6, RANGAP1, RAP1B, RAP1GAP, RAP1GAP2, RAP2A, RAPGEF3, RAPGEF6, RARA, RARB, RASAL1, RASAL2, RASGRF2, RASSF1, RASSF2, RASSF7, RB1, RBBP4,
RBBP5, RBBP6, RBFOX1, RBFOX2, RBL1, RBM14, RBM15, RBM15B, RBM18, RBM22, RBM27, RBM3, RBM38, RBM39, RBM4, RBM42, RBM4B, RBM6, RBM7, RBM8A, RBMS3, RBMX, RBPJ, RBPMS2, RBX1,
RC3H2, RCC1, RCC2, RCCD1, RCE1, RCHY1, RCL1, RCOR1, RDH13, RECQL5, REEP2, REEP6, REL, RELA, RELB, RELCH, RELN, RELT, RERE, RETREG1, RETREG3, REX1BD, REXO2, RFC1, RFC2,
RFC3, RFC4, RFK, RFT1, RFX1, RFX2, RFX3, RFX5, RGS2, RGS9, RHBDD1, RHBDD3, RHEB, RHEBL1, RHOA, RHOB, RHOBTB1, RHOF, RHOQ, RHPN1, RHPN2, RIC8A, RIC8B, RIDA, RIMBP3,
RIMOC1, RING1, RIOK1, RIOK2, RIOX1, RIPK4, RIPOR1, RITA1, RLF, RMDN3, RMND5A, RMRP, RNASEH1, RNASEH2A, RNASEH2C, RNASET2, RND1, RNF10, RNF113A, RNF121, RNF122, RNF126, RNF13, RNF139, RNF141,
RNF169, RNF19A, RNF20, RNF214, RNF216, RNF31, RNF39, RNF4, RNF40, RNF41, RNF44, RNF5, RNF7, RNFT2, RNGTT, RNH1, RNMT, RNPS1, RNU1-2, RNU11, RNU12, RNU7-1, RO60, RPA2, RPE,
RPL10, RPL10A, RPL12, RPL13, RPL13A, RPL18, RPL18A, RPL19, RPL21, RPL23, RPL24, RPL26, RPL27, RPL27A, RPL28, RPL29, RPL3, RPL31, RPL32, RPL34, RPL37, RPL37A, RPL39, RPL41, RPL5,
RPL9, RPLP0, RPLP2, RPN2, RPP14, RPP25, RPP30, RPP38, RPRD1A, RPRD1B, RPRD2, RPS11, RPS13, RPS14, RPS16, RPS18, RPS19, RPS2, RPS20, RPS21, RPS24, RPS27, RPS28, RPS29, RPS3,
RPS5, RPS6KA5, RPS6KB2, RPS9, RPSA, RPTOR, RPUSD2, RRBP1, RRM1, RRN3, RRP1, RRP12, RRP1B, RRP7A, RRS1, RSAD1, RSBN1, RSF1, RSL1D1, RSL24D1, RSPH1, RSPH3, RSRC1, RTBDN, RTEL1,
RTF2, RTL6, RTN4, RTRAF, RUMY1, RUNDC3A, RUNX1, RUVBL1, RWDD1, RWDD4, RXFP1, S1PR2, SACK1H, SACM1L, SAFB2, SALL4, SAMD14, SAMD4B, SAMHD1, SAMM50, SANBR, SAP130, SAP30, SAP30BP, SAR1A,
SARAF, SARNP, SART1, SART3, SASS6, SAT1, SATB1, SAV1, SAXO4, SC5D, SCAF1, SCAF11, SCAI, SCAMP2, SCD5, SCFD2, SCG2, SCGN, SCLT1, SCN2B, SCN8A, SCO2, SCPEP1, SCRIB, SCRT1,
SCUBE1, SCX, SCYL1, SCYL2, SDCBP, SDF2, SDHAF2, SDHB, SDHC, SDK2, SDSL, SEC11C, SEC14L1, SEC16A, SEC22A, SEC22B, SEC23B, SEC23IP, SEC24A, SEC24C, SEC61A1, SEC61G, SECISBP2, SECTM1, SEL1L,
SELENOI, SELENOK, SELENOM, SELENOO, SELPLG, SEM1, SEMA3B, SEMA4B, SEMA4C, SEMA4G, SEMA5A, SEMA6A, SENP1, SENP2, SENP3, SENP5, SEPTIN2, SEPTIN7, SERBP1, SERF2, SERINC3, SERPINB13, SERTAD1, SERTAD2, SERTAD3,
SESN2, SESN3, SETD1A, SETD5, SETDB2, SETX, SEZ6L, SF1, SF3B2, SF3B4, SF3B5, SFI1, SFT2D1, SFXN3, SGF29, SGIP1, SGMS1, SGO2, SGSM3, SGTA, SH2B1, SH2D3C, SH3BP5L, SH3GL2, SH3GL3,
SH3PXD2A, SH3RF3, SH3TC1, SHARPIN, SHC1, SHF, SHISA7, SHLD1, SHMT1, SHOC2, SHQ1, SHTN1, SIAH2, SIDT2, SIGLEC1, SIK1, SIK3, SIKE1, SIL1, SIN3A, SINHCAF, SIPA1L2, SIPA1L3, SIRAL2, SKA2,
SKAP2, SKIC2, SKIC8, SKIL, SKP1, SLAIN1, SLAIN2, SLBP, SLC11A2, SLC12A5, SLC16A13, SLC16A3, SLC16A8, SLC19A1, SLC1A4, SLC20A1, SLC22A17, SLC22A5, SLC22A8, SLC25A1, SLC25A11, SLC25A13, SLC25A16, SLC25A19, SLC25A25,
SLC25A26, SLC25A28, SLC25A29, SLC25A3, SLC25A33, SLC25A36, SLC25A37, SLC25A39, SLC25A4, SLC25A42, SLC25A5, SLC25A53, SLC26A6, SLC27A1, SLC28A2, SLC2A1, SLC2A5, SLC2A9, SLC30A5, SLC30A9, SLC31A1, SLC31A2, SLC32A1, SLC35A2, SLC35B1,
SLC35E1, SLC35E4, SLC35F5, SLC37A4, SLC38A10, SLC38A12, SLC38A2, SLC39A11, SLC39A13, SLC39A14, SLC39A3, SLC39A6, SLC39A7, SLC39A9, SLC3A2, SLC41A1, SLC41A2, SLC43A2, SLC45A1, SLC46A1, SLC4A11, SLC5A6, SLC61A1, SLC66A2, SLC6A12,
SLC6A13, SLC6A6, SLC71A1, SLC75A1, SLC7A6OS, SLC8A3, SLC9A1, SLC9D1, SLCO5A1, SLF2, SLIT3, SLX1B, SMAD7, SMARCA5, SMARCAD1, SMARCAL1, SMARCC1, SMARCD2, SMC3, SMC4, SMCHD1, SMDT1, SMG7, SMIM14, SMNDC1,
SMO, SMOX, SMPD3, SMPD4, SMTN, SMU1, SMUG1, SMURF1, SMYD4, SNAP23, SNAP25, SNAPC1, SNAPC5, SNAPIN, SND1, SNF8, SNHG14, SNORD43, SNORD55, SNORD60, SNRNP70, SNRPA, SNRPC, SNRPD2, SNRPE,
SNRPG, SNU13, SNX1, SNX13, SNX15, SNX16, SNX17, SNX21, SNX5, SOAT1, SOCS3, SOCS7, SOD1, SOD2, SON, SORCS1, SORCS2, SORL1, SORT1, SOS1, SOX10, SOX12, SOX4, SP1, SP100,
SP110, SP2, SP3, SP4, SPAG4, SPAG5, SPAG7, SPAG9, SPATA19, SPATA2, SPATA7, SPCS2, SPCS3, SPEM1, SPG11, SPHK2, SPINDOC, SPIRE2, SPMAP2L, SPNS1, SPOCK1, SPOCK2, SPOP, SPP2, SPRED1,
SPRED2, SPRING1, SPRYD3, SPTLC1, SPTLC2, SPTSSA, SPTY2D1, SQOR, SRA1, SRC, SRD5A3, SREBF1, SREBF2, SRF, SRGAP2, SRP19, SRP54, SRP68, SRPK1, SRPRA, SRPRB, SRRD, SRRM1, SRRM2, SRRM4,
SRRT, SRSF1, SRSF11, SRSF2, SRSF3, SRSF5, SRSF6, SRXN1, SS18L2, SSBP1, SSBP2, SSC4D, SSC5D, SSNA1, SSPN, SSR1, SSR2, SSR3, SSR4, SST, SSTR2, SSU72, ST13, ST3GAL1, STAC2,
STAC3, STAMBP, STARD3NL, STARD4, STAT3, STAT5A, STAT5B, STAU1, STIM2, STIP1, STK11, STK16, STK24, STK25, STK32B, STK38L, STK4, STK40, STMN2, STN1, STRAP, STRN, STT3A, STT3B, STX16,
STX18, STX1A, STX4, STX5, STX6, STXBP3, STXBP4, SUCO, SUFU, SUGP1, SUGT1, SULF2, SULT1A3, SULT4A1, SUMO1, SUN1, SUPT5H, SUPV3L1, SUV39H2, SUZ12, SVOP, SWAP70, SWI5, SWSAP1, SYK,
SYN3, SYNCRIP, SYNE2, SYNGR2, SYNJ1, SYT1, SYT2, SYT4, SYT7, SYVN1, TAB1, TAC4, TACC3, TACO1, TADA1, TAF1, TAF10, TAF11, TAF13, TAF1D, TAF2, TAF4B, TAF6L, TAF7, TAGAP,
TAOK2, TAP1, TAPT1, TARBP2, TAS1R3, TASP1, TATDN1, TAX1BP1, TAX1BP3, TBC1D10A, TBC1D10B, TBC1D15, TBC1D17, TBC1D22A, TBC1D22B, TBC1D23, TBC1D31, TBC1D32, TBC1D7, TBC1D9B, TBCB, TBCC, TBCCD1, TBCD, TBCK,
TBKBP1, TBL3, TBP, TBX20, TBX3, TBXA2R, TBXT, TCAF1, TCEAL8, TCEAL9, TCERG1, TCF25, TCF4, TCF7L2, TCIM, TCIRG1, TCOF1, TCP10L3, TCP11L2, TDG, TDRD1, TEAD1, TEAD3, TEC, TEF,
TEKT1, TELO2, TENM2, TERF2, TESC, TESK1, TESK2, TESMIN, TEX14, TEX2, TEX36, TEX44, TF, TFB1M, TFCP2, TFCP2L1, TFDP1, TFDP2, TFE3, TFIP11, TFPT, TFRC, TGFBRAP1, TGOLN2, THADA,
THAP11, THAP4, THAP7, THEM6, THOC1, THOC6, THRAP3, THSD4, THSD7B, THUMPD1, THYN1, TIAL1, TIAM1, TICRR, TIGAR, TIGD3, TIMM10B, TIMM13, TIMM17A, TIMM22, TIMM44, TIMM50, TIMM9, TIMP3, TINF2,
TIPE1, TIPRL, TJAP1, TJP3, TKT, TLCD2, TLE1, TLE2, TLE3, TLE4, TLE6, TLN1, TLX3, TM9SF1, TM9SF2, TM9SF3, TM9SF4, TMBIM6, TMCC2, TMCO5A, TMED2, TMED4, TMED9, TMEM101, TMEM107,
TMEM108, TMEM109, TMEM11, TMEM115, TMEM120B, TMEM125, TMEM131, TMEM132E, TMEM147, TMEM14C, TMEM165, TMEM167A, TMEM170A, TMEM170B, TMEM175, TMEM179B, TMEM181, TMEM182, TMEM183A, TMEM184B, TMEM198, TMEM203, TMEM208, TMEM214, TMEM217,
TMEM218, TMEM219, TMEM222, TMEM230, TMEM231, TMEM235, TMEM237, TMEM248, TMEM256, TMEM258, TMEM33, TMEM39A, TMEM59, TMEM60, TMEM86A, TMEM8B, TMEM9, TMEM92, TMEM94, TMEM97, TMEM98, TMEM9B, TMF1, TMPRSS6, TMTC2,
TMTC4, TMUB1, TMUB2, TMX2, TNFAIP1, TNFRSF12A, TNFRSF21, TNIP2, TNK2, TNKS, TNKS2, TNPO2, TNPO3, TNRC18, TNRC6B, TNRC6C, TNS2, TOB1, TOB2, TOGARAM1, TOM1, TOM1L2, TOMM40, TOMM6, TOMM70,
TONSL, TOP1, TOP2B, TOP3A, TOPBP1, TOPORS, TOR1AIP2, TOR1B, TOX2, TP53BP1, TP53I11, TP53I13, TP53INP2, TP53RK, TPD52L2, TPGS1, TPM3, TPM4, TPP1, TPP2, TPR, TPRN, TPST2, TPT1, TRA2A,
TRA2B, TRAF2, TRAF4, TRAF7, TRAIP, TRAK2, TRAP1, TRAPPC2B, TRAPPC3, TRAPPC6A, TRAPPC8, TRAPPC9, TRIAP1, TRIB1, TRIB3, TRIM26, TRIM39, TRIM41, TRIM44, TRIM45, TRIM7, TRIO, TRIOBP, TRIP11, TRIP12,
TRIP6, TRMO, TRMT112, TRMT1L, TRMT2A, TRMT44, TRMT5, TRMT6, TRMT61A, TRMT61B, TRNT1, TROAP, TRPC3, TRPC4, TRPC4AP, TRPM3, TRPM7, TRPV4, TRRAP, TRS-TGA4-1, TRUB1, TSC1, TSC22D1, TSC22D2, TSC22D3,
TSEN34, TSG101, TSGA10, TSHZ2, TSLIG2, TSLIG3A, TSPAN18, TSPAN31, TSPO2, TSPYL1, TSPYL2, TSPYL4, TSSC4, TTBK2, TTC1, TTC14, TTC19, TTC38, TTLL1, TTLL13, TTLL5, TTLL9, TTN, TTPAL, TTYH3,
TUBA1A, TUBA1B, TUBA1C, TUBA4A, TUBB2A, TUBB3, TUBB4B, TUBD1, TUBE1, TUBGCP2, TUBGCP3, TUBGCP6, TUFM, TULP4, TUSC2, TUT1, TUT7, TVP23B, TWF1, TWNK, TXLNG, TXN, TXN2, TXNDC11, TXNDC16,
TXNDC5, TXNDC9, TXNIP, TXNL1, TXNL4B, TXNRD1, TXNRD2, TYSND1, TYW1, TYW2, U2AF1, U2AF1L4, U2SURP, UAP1, UBA2, UBA52, UBA6, UBAC1, UBALD1, UBALD2, UBAP1, UBAP2, UBB, UBC, UBE2B,
UBE2C, UBE2F, UBE2G1, UBE2H, UBE2I, UBE2J1, UBE2M, UBE2N, UBE2O, UBE2Q1, UBE2S, UBE2V1, UBE2V2, UBE2W, UBE3C, UBE4A, UBFD1, UBL3, UBN1, UBN2, UBP1, UBQLN1, UBR1, UBR2, UBR4,
UBTF, UBXN4, UCHL5, UFD1, UFSP1, UFSP2, UGDH, UGGT1, UHRF1, UHRF2, ULK2, UMODL1, UMPS, UNC13A, UNC50, UNC5A, UNC5B, UNK, UQCC3, UQCC4, UQCR10, UQCR11, UQCRB, UQCRC2, UQCRFS1,
UQCRQ, USE1, USF1, USF3, USO1, USP1, USP13, USP14, USP15, USP16, USP19, USP2, USP22, USP25, USP28, USP30, USP32, USP36, USP38, USP42, USP48, USP49, USP5, USP53, USP6NL,
USP8, USP9X, USPL1, UTP14A, UTP15, UTP18, UTP3, UVRAG, UVSSA, UXT, VAMP1, VAMP3, VAPA, VAV3, VCL, VCP, VCPIP1, VCPKMT, VDAC1, VDR, VEZF1, VEZT, VGF, VIM, VIPAS39,
VKORC1L1, VMA22, VMAC, VMP1, VNN3P, VPS13B, VPS13D, VPS18, VPS25, VPS28, VPS37A, VPS37B, VPS37C, VPS45, VPS4B, VPS51, VPS52, VPS72, VRK3, VSTM2L, VTCN1, WAPL, WARS1, WARS2, WASF1,
WASF2, WASHC4, WASHC5, WBP11, WBP1L, WBP2, WBP4, WDCP, WDFY2, WDHD1, WDR1, WDR12, WDR18, WDR26, WDR27, WDR3, WDR33, WDR36, WDR4, WDR43, WDR44, WDR45B, WDR47, WDR48, WDR5,
WDR53, WDR59, WDR6, WDR70, WDR74, WDR90, WEE1, WHR1, WHRN, WIZ, WNK1, WNT1, WNT10A, WNT7A, WNT8B, WRNIP1, WSB1, WSCD2, WT1, WWC1, XAB2, XBP1, XIRP1, XKR6, XKR7,
XPNPEP1, XPNPEP3, XPO1, XPO4, XPOT, XRCC1, XRCC2, XRCC3, XRCC4, XRCC6, XRN1, XRN2, YEATS2, YIF1A, YIF1B, YIPF2, YIPF4, YIPF5, YIPF6, YJU2, YJU2B, YKT6, YPEL4, YTHDC1, YTHDC2,
YTHDF1, YTHDF3, YWHAE, YWHAG, YWHAQ, YWHAZ, YY1, ZBED4, ZBTB11, ZBTB20, ZBTB21, ZBTB22, ZBTB3, ZBTB37, ZBTB38, ZBTB39, ZBTB4, ZBTB43, ZBTB5, ZBTB7A, ZBTB7B, ZBTB8B, ZC3H10, ZC3H11A, ZC3H13,
ZC3H15, ZC3H18, ZC3H3, ZC3H4, ZC3H6, ZC3H7A, ZCCHC17, ZCCHC2, ZCCHC7, ZCCHC9, ZCRB1, ZCWPW1, ZDHHC12, ZDHHC13, ZDHHC16, ZDHHC24, ZDHHC3, ZDHHC4, ZDHHC5, ZDHHC9, ZER1, ZFAND2A, ZFAND2B, ZFAND5, ZFAND6,
ZFAT, ZFC3H1, ZFP36L2, ZFP37, ZFP41, ZFP91, ZFP91-CNTF, ZFPL1, ZFR, ZFR2, ZFTRAF1, ZFYVE1, ZFYVE21, ZFYVE27, ZFYVE28, ZHX1, ZHX2, ZKSCAN5, ZMAT3, ZMAT5, ZMIZ1, ZMYM2, ZMYM5, ZMYND8, ZNF10,
ZNF133, ZNF142, ZNF143, ZNF146, ZNF155, ZNF169, ZNF17, ZNF174, ZNF180, ZNF184, ZNF189, ZNF2, ZNF219, ZNF221, ZNF222, ZNF224, ZNF225, ZNF230, ZNF25, ZNF26, ZNF263, ZNF266, ZNF277, ZNF292, ZNF302,
ZNF324, ZNF331, ZNF335, ZNF337, ZNF341, ZNF354C, ZNF367, ZNF384, ZNF394, ZNF410, ZNF426, ZNF43, ZNF436, ZNF438, ZNF451, ZNF496, ZNF503, ZNF511, ZNF512, ZNF513, ZNF516, ZNF518A, ZNF574, ZNF585A, ZNF589,
ZNF593, ZNF597, ZNF598, ZNF622, ZNF623, ZNF628, ZNF653, ZNF655, ZNF672, ZNF687, ZNF692, ZNF729, ZNF75A, ZNF76, ZNF761, ZNF787, ZNF79, ZNF799, ZNF800, ZNF827, ZNF830, ZNF839, ZNF846, ZNF878, ZNF91,
ZNF93, ZNFX1, ZNG1A, ZNHIT3, ZNRD2, ZPR1, ZRANB1, ZRANB3, ZSCAN2, ZSCAN20, ZSCAN21, ZSCAN22, ZSCAN32, ZSWIM1, ZSWIM4, ZSWIM6, ZSWIM7, ZSWIM8, ZWILCH, ZWINT, ZYX, ZZEF1

Gene list: CREB1
cAMP responsive element binding protein 1. This gene encodes a transcription factor that is a member of the leucine zipper family of DNA binding proteins. This protein binds as a homodimer to the cAMP-responsive element, an octameric palindrome. The protein is phosphorylated by several protein kinases, and induces transcription of genes in response to hormonal stimulation of the cAMP pathway. Alternate splicing of this gene results in two transcript variants encoding different isoforms. [provided by RefSeq, Jul 2008] (NCBI Entrez Gene Database, 1385)
Link: http://www.ncbi.nlm.nih.gov/gene/1385
